Set: late endosome localization variant WBPhenotype:0002105
Species: Caenorhabditis elegans
Database: WormEnrichr library RNAi Phenotypes WormBase 2018
Set type: genes associated with a phenotype

Genes (28):
- arp-1 (Actin)
- arp-11 (Actin-related protein 10)
- C32D5.11 (RING-type domain-containing protein)
- cap-1 (F-actin-capping protein subunit alpha)
- cap-2 (F-actin-capping protein subunit beta)
- dhc-1 (Dynein heavy chain, cytoplasmic)
- dlc-1 (Dynein light chain 1, cytoplasmic)
- dnc-1 (Dynactin subunit 1;Dynein associated protein domain-containing protein)
- dnc-2 (putative dynactin subunit 2)
- dyci-1 (WD_REPEATS_REGION domain-containing protein)
- dylt-1 (DYnein Light chain (Tctex type))
- dyrb-1 (Dynein light chain roadblock)
- F25H2.4 (MPN domain-containing protein)
- F49C12.12 (DUF1648 domain-containing protein;Ribonuclease kappa)
- hpo-34 (Protein kinase domain-containing protein;ZM domain-containing protein)
- ifo-1 (Intermediate Filament Organize)
- lis-1 (Lissencephaly-1 homolog)
- lpin-1 (LNS2/PITP domain-containing protein)
- M117.3 (14-3-3 domain-containing protein)
- nud-1 (Nuclear migration protein nudC)
- nud-2 (Protein nud-2)
- par-1 (Serine/threonine-protein kinase par-1)
- par-3 (PDZ domain-containing protein;Partitioning defective protein 3)
- par-5 (14-3-3 domain-containing protein;14-3-3-like protein 1)
- par-6 (Partitioning defective protein 6)
- rfip-1 (FIP-RBD domain-containing protein)
- unc-116 (Kinesin heavy chain)
- ZC262.7 (Kinesin motor domain-containing protein)
